GO term: protein homodimerization activity (part 2 of 2)
Species: Homo sapiens
Database: Gene Ontology annotations
Description: Binding to an identical protein to form a homodimer.
Identifier: GO:0042803
Parent terms: is a identical protein binding; is a protein dimerization activity
Aspect: molecular function
Evidence codes: EXP inferred from experiment; IBA biological aspect of ancestor; IDA direct assay; IEA electronic annotation; IEP expression pattern; IMP mutant phenotype; IPI physical interaction; ISS sequence or structural similarity

Genes annotated directly, continued:
- DGCR8 (DGCR8 microprocessor complex subunit): enables, IDA PMID:15574589
- ABCD1: enables, IDA PMID:17609205; IDA PMID:18757502; IDA PMID:21145416
- FZD4: enables, IPI with FZD4 PMID:14688793
- SOD1: enables, IPI with SOD1 PMID:24567322
- SDCBP2: enables, IDA PMID:11152476
- BLOC1S6: enables, IDA PMID:12019270; IDA PMID:12191018
- HPGDS (hematopoietic prostaglandin D synthase): enables, IPI with HPGDS PMID:12627223
- ASMT: enables, IPI with ASMT PMID:22775292
- CAMK2D: enables, IPI with CAMK2D PMID:20668654; IEA
- PRPS1: enables, IPI with PRPS1 PMID:16939420
- HSD17B1: enables, IDA PMID:8994190
- UGT1A4: enables, IDA (occurs in endoplasmic reticulum) PMID:17179145; IDA PMID:17179145
- CISD1: enables, IDA PMID:17905743; IDA PMID:23758282
- NLRC4: enables, IDA PMID:15107016
- FUT9: enables, IDA PMID:37202521
- DARS2: enables, IPI with DARS2 PMID:15779907; IPI with DARS2 PMID:23275545
- PGRMC1: enables, IDA PMID:26988023
- XDH: enables, IPI with XDH PMID:17301077
- S100A1: enables, IDA PMID:10913138
- ABCB10: enables, IDA PMID:30765471
- TRNT1: enables, IDA PMID:30959222
- DCK: enables, IPI with DCK PMID:12808445
- RAB11FIP4: enables, IDA PMID:12470645
- SRM: enables, IDA PMID:17585781
- SETMAR: enables, IPI with SETMAR PMID:20521842
- EXT1: enables, IDA PMID:12907669
- PLD6: enables, IDA PMID:17028579
- MTMR7: enables, EXP (has input MTMR7) PMID:38462034
- STARD3NL: enables, IDA PMID:15718238
- CAV2: enables, IDA PMID:8552590
- CD4: enables, IDA PMID:12444132; IDA PMID:9168119
- PITX2: enables, IPI with PITX2 PMID:12612071; IPI with PITX2 PMID:19174163
- MME: enables, IPI with MME (occurs in membrane raft) PMID:22183801
- CALCOCO2: enables, IPI with CALCOCO2 PMID:9230084
- BMPR1A: enables, IDA PMID:18436533
- NPC1L1: enables, IDA PMID:34407950
- LYRM4: enables, IDA PMID:29097656; IDA PMID:34824239
- TSG101: enables, IPI with TSG101 PMID:14519844
- VAPB: enables, IPI with VAPB PMID:16227268; IPI with VAPB PMID:17540579; IPI with VAPB PMID:9920726
- GDNF: enables, IDA PMID:8493557; IDA PMID:8988018
- NTRK1: enables, IDA PMID:1281417; IDA PMID:17196528
- MZF1: enables, IPI with MZF1 PMID:16950398
- PDE2A (phosphodiesterase 2A): enables, IPI with PDE2A PMID:19828435; IBA
- YARS2: enables, IPI with DARS2 PMID:15779907; IPI with YARS2 PMID:17997975
- EPRS1: enables, IPI with EPRS1 PMID:24100331
- CGAS: enables, IDA PMID:29426904; IDA PMID:32911482; IDA PMID:32912999; IDA PMID:33051594; 3 more
- ATIC: enables, IPI with ATIC PMID:14756553; IPI with ATIC PMID:14966129
- FLNA: enables, IDA PMID:2391361
- GLUD1: enables, IPI with GLUD1 PMID:11903050
- ZNF397 (zinc finger protein 397): enables, IPI with ZNF397 (has input InterPro:IPR003309) PMID:12801647; IPI with ZNF397 PMID:12801647
- XPA: enables, IPI with XPA PMID:8197175
- FLT4: enables, IDA PMID:23878260
- KIT: enables, IPI with KIT PMID:21640708
- TARS2: enables, IDA PMID:26811336
- PHB2: enables, IDA PMID:31522117
- THBS1: enables, IPI with THBS1 PMID:7679575
- HSP90AB1: enables, IDA PMID:10811660
- NACC2: enables, IDA PMID:22926524
- ABCG2: enables, IDA PMID:16870176
- CADM1: enables, IEA; ISS PMID:12826663
- STAT1: enables, IDA PMID:28753426; IDA PMID:9630226
- VAPA: enables, IDA PMID:33124732
- CLCN1: enables, IDA PMID:26502825
- FCER1G: enables, IDA PMID:28652325
- RTN4: enables, IDA PMID:27786289
- BARD1: enables, IPI with BARD1 PMID:15265711
- TXN: enables, IDA PMID:17260951; IDA PMID:9369469
- RASIP1: enables, IDA PMID:26780829
- IRAK3 (interleukin 1 receptor associated kinase 3): enables, IPI with IRAK3 PMID:10383454; IDA PMID:33238146
- RBPMS2: enables, IPI with RBPMS2 PMID:25064856; IEA
- PSAP: enables, IDA PMID:18462685
- SLK: enables, IDA PMID:18239682; IDA PMID:22203681
- TRPC6: enables, IDA PMID:23291369
- PON3: enables, IPI with PON3 PMID:15772423
- IMPA2: enables, IDA PMID:17068342
- KCNN2: enables, IPI with KCNN2 (occurs in heart) PMID:17110593
- ACHE: enables, IPI with ACHE PMID:12524166
- LILRB1: enables, IPI with LILRB1 PMID:21213105
- CPOX: enables, IDA PMID:16176984
- LPL: enables, IDA PMID:16179346
- TPD52L2: enables, IDA PMID:9484778
- SERPINF2: enables, IPI with SERPINF2 PMID:134998
- SCARB2: enables, IPI with SCARB2 PMID:29199275; IEA
- NR0B1: enables, IPI with NR0B1 PMID:16709599
- ENG: enables, IPI with ENG PMID:8370410; IEA
- SLC25A14: enables, IDA PMID:26182433
- BLM: enables, IDA PMID:28228481
- TKT: enables, IDA PMID:20667822; IDA PMID:9357955
- DUSP29: enables, IDA PMID:21543850
- RPE: enables, IPI with RPE PMID:20923965
- CARD9: enables, IPI with CARD9 PMID:11053425
- LILRB2 (leukocyte immunoglobulin like receptor B2): enables, IPI with LILRB2 (causally upstream of amyloid-beta binding) PMID:24052308
- SNX2: enables, IPI with SNX2 PMID:11102511
- AMBP (alpha-1-microglobulin/bikunin precursor): enables, IPI with AMBP PMID:11883904; IDA PMID:9183005
- TGFB2: enables, IDA PMID:2119582
- ALDH1A3: enables, IDA PMID:11585737
- FOXP2 (forkhead box P2): enables, IDA PMID:16407075
- DNM1: enables, IDA PMID:20428113
- MAP3K13: enables, IDA PMID:11163770; IEA
- CD247: enables, IDA PMID:1825220; IDA PMID:2532305; IDA PMID:28652325
- PAXX (PAXX non-homologous end joining factor): enables, IDA PMID:25574025
- TERF1: enables, IPI with TERF1 PMID:15608617; IPI with TERF1 PMID:9130722; IEA
- PAFAH1B3: enables, IDA PMID:10542206
- MASP1: enables, IPI with MASP1 PMID:18596036
- ZHX3: enables, IDA PMID:12659632
- ADIPOQ: enables, IPI with ADIPOQ PMID:12021245
- GCA (grancalcin): enables, IPI with GCA PMID:11717497
- BAX: enables, IDA PMID:16608847
- KIF20B: enables, IDA PMID:11470801
- PAPSS1: enables, IPI with PAPSS1 PMID:14747722
- STAT3: enables, IDA PMID:15653507; ISS
- ECE1: enables, IPI with ECE1 PMID:7805846
- OXA1L: enables, IDA PMID:20601428; IDA PMID:20739282
- HSP90AA1: enables, IDA PMID:29127155
- CHMP4B: enables, IPI with CHMP4B PMID:14519844; IEA
- DGKD: enables, IDA PMID:12200442; IEA
- STK25: enables, IDA PMID:15037601
- USF1: enables, IPI with USF1 PMID:8576131
- PTPRT: enables, IPI with PTPRT PMID:24846175
- STUB1: enables, IPI with STUB1 PMID:23990462; ISS; IEA
- PTH1R: enables, IDA PMID:27160269; IBA
- GSTM4: enables, IPI with GSTM4 PMID:8373352; IEA
- SH3GLB1: enables, IPI with SH3GLB1 PMID:11161816
- PON2: enables, IPI with PON2 PMID:15772423
- ERCC5: enables, IPI with ERCC5 PMID:10026181
- MUC13 (mucin 13, cell surface associated): enables, IDA PMID:11278439
- GLCE: enables, IDA PMID:30872481
- RIPK1: enables, IDA PMID:29440439; IEA
- GSTM2 (glutathione S-transferase mu 2): enables, IPI with GSTM2 PMID:8373352; IEA
- CLTRN: enables, IDA PMID:22628310; IEA
- NOD1: enables, IPI with NOD1 PMID:18186648
- HM13 (histocompatibility minor 13): enables, IDA PMID:15385547; IDA PMID:15998642; IDA PMID:16873890; IEA
- ABCD2: enables, IDA PMID:21145416; IEA
- FGFR2: enables, IPI with FGFR2 PMID:16844695
- XPNPEP1: enables, IPI with XPNPEP1 PMID:18515364
- PRKRA: enables, IPI with PRKRA PMID:17452327
- HARS1: enables, IDA PMID:29235198
- IL17F: enables, IDA PMID:11574464; IEA
- SHMT1: enables, IDA PMID:9753690
- MFF: enables, IDA PMID:23530241
- PDGFC: enables, IPI with PDGFC PMID:10806482
- GSTM1: enables, IPI with GSTM1 PMID:8373352; IEA
- GRM6: enables, IPI with GRM6 PMID:17405131
- FICD (FIC domain protein adenylyltransferase): enables, IDA PMID:25435325; IMP PMID:36136088
- PDXK: enables, IDA PMID:16600635; IDA PMID:17766369
- FOXP3: enables, IPI with FOXP3 PMID:16920951; IDA PMID:21458306
- PRMT8: enables, IPI with PRMT8 PMID:16051612
- RNF8: enables, IDA PMID:22980979
- ISCU: enables, IDA PMID:29097656; IDA PMID:34824239; IEA
- FECH: enables, IDA PMID:30765471
- S100A5: enables, IPI with S100A5 PMID:19536568
- TPPP: enables, IDA PMID:26289831
- RUNX1: enables, IDA PMID:10856244
- FXR1: enables, IDA PMID:7489725; IEA
- SDIM1: enables, IDA PMID:21255413
- TPR: enables, IDA PMID:11514627; IDA PMID:12802065
- CREB3: enables, IDA PMID:10675342; IDA PMID:20141198
- MGAT2: enables, IDA PMID:20378551
- ANG: enables, IDA PMID:25372031
- BLTP3B: enables, IPI with BLTP3B PMID:20163565
- HSD17B4: enables, IDA PMID:15644212; IDA PMID:9089413
- TPST1 (tyrosylprotein sulfotransferase 1): enables, IPI with TPST1 PMID:28821720
- SFPQ: enables, IPI with SFPQ PMID:25765647
- RELA: enables, IDA PMID:18045535; IDA PMID:18212740
- CHKA: enables, IDA (part of phosphatidylcholine biosynthetic process; occurs in cytosol; directly positively regulates choline kinase activity; directly positively regulates ethanolamine kinase activity) PMID:34077757; IDA PMID:34077757
- SSBP1 (single stranded DNA binding protein 1): enables, IDA PMID:31550237
- ERBB4: enables, IPI with ERBB4 PMID:18334220
- CARS1: enables, IDA PMID:11347887
- GREM1: enables, IPI with GREM1 PMID:27036124
- PARP1: enables, IDA PMID:22683995
- SPPL2C: enables, IDA PMID:15385547; IEA
- SLC39A13: enables, IPI with SLC39A13 PMID:21917916
- SNX1: enables, IPI with SNX1 PMID:11102511
- APPL2: enables, IDA PMID:18034774
- SPPL2A: enables, IDA PMID:15385547; IEA
- WDR54 (WD repeat domain 54): enables, IDA PMID:30458214
- PDCD6IP: enables, IPI with PDCD6IP PMID:14505570; IPI with PDCD6IP PMID:14519844
- HSPB8: enables, IPI with HSPB8 PMID:18006506; IEA
- ADRA2C (adrenoceptor alpha 2C): enables, IDA PMID:16605244
- MORC2: enables, IDA PMID:29440755
- TRIM9: enables, IPI with TRIM9 PMID:11331580
- CSF1: enables, IDA PMID:3264878; IEA
- MLX: enables, IPI with MLX PMID:11230181
- SIRT6: enables, IDA PMID:31995034; IDA PMID:32538779
- ST3GAL2: enables, IDA PMID:25916169
- NUDT16: enables, IDA PMID:17567574; IDA PMID:18820299
- CRYL1: enables, IPI with CRYL1 PMID:15809331
- RAP1GAP: enables, IPI with RAP1GAP PMID:18309292
- EPM2A: enables, IPI with EPM2A PMID:18617530; IPI with EPM2A PMID:25538239; IPI with EPM2A PMID:25544560
- PYCARD: enables, IDA PMID:15030775
- BANF1: enables, IPI with BANF1 PMID:22399800
- LRP6: enables, IPI with LRP6 PMID:12897152
- UCP2: enables, IDA PMID:26182433; IDA PMID:33373220
- ADAM10: enables, IEP (has input ADAM10) PMID:25349418; IPI with ADAM10 PMID:25349418
- HPS4: enables, IPI with HPS4 PMID:12663659
- CHUK: enables, IDA PMID:23091055
- S100A10: enables, IDA PMID:23091277
- ZNF174 (zinc finger protein 174): enables, IPI with ZNF174 PMID:15629724
- HPD: enables, IDA PMID:1339442; IEA
- PDGFA (platelet derived growth factor subunit A): enables, IDA PMID:2836953; IDA PMID:3754619
- ABCB9: enables, IDA PMID:18434309; IPI with ABCB9 PMID:18952056
- PECAM1 (platelet and endothelial cell adhesion molecule 1): enables, IDA PMID:26702061; IDA PMID:27958302
- SLC11A1: enables, IDA PMID:8537108
- SNRPC: enables, IPI with SNRPC PMID:8532530
- FBLN5: enables, IDA PMID:19617354; IDA PMID:20007835
- DST (dystonin): enables, IDA PMID:19932097; IEA
- PALB2: enables, EXP (has input PALB2) PMID:39584160; IMP (has input PALB2) PMID:39584160
- XCL1: enables, IDA PMID:11889129
- SUPV3L1: enables, IPI with SUPV3L1 PMID:19509288
- PDGFRA (platelet derived growth factor receptor alpha): enables, IDA PMID:2542288
- GALE: enables, IPI with GALE PMID:16302980
- SRGAP2C: enables, IPI with SRGAP2C PMID:22559944
- F11R: enables, IPI with F11R PMID:14749337; IPI with F11R (occurs in platelet) PMID:15344881
- CAMK2A: enables, IPI with CAMK2A PMID:20668654; IEA
- COL9A1: enables, IPI with COL9A1 PMID:8660302
- WHR1: enables, IDA PMID:38252411
- SEPHS1: enables, IDA PMID:20471958
- CDA: enables, IDA PMID:15689149
- SLC25A27: enables, IDA PMID:26182433
- TMEM192: enables, IDA PMID:20370317
- ACOD1: enables, IDA PMID:31548418; IEA
- EXD2: enables, IDA PMID:31127291
- ZBTB38: enables, IDA PMID:16354688
- ENO1: enables, IDA PMID:3529090
- S100P: enables, IDA PMID:11747429
- ATP2A1: enables, IPI with ATP2A1 PMID:11402072
- STC2: enables, IDA PMID:15486227
- NFS1 (NFS1 cysteine desulfurase): enables, IDA PMID:16527810; IDA PMID:29097656; IDA PMID:34824239
- TPST2: enables, IPI with TPST2 PMID:23481380
- RCHY1: enables, IPI with RCHY1 PMID:19483087
- MECOM: enables, IDA PMID:15897867
- ZNF365: enables, IDA PMID:16617106
- MID2: enables, IDA PMID:11806752; IEA
- CITED1: enables, IDA PMID:21172805
- UBA5: enables, IDA PMID:27653677; IDA PMID:29295865
- ADA2: enables, IPI with ADA2 PMID:20147294
- TARBP2: enables, IPI with TARBP2 PMID:17452327; IEA
- UGT1A7: enables, IDA (occurs in endoplasmic reticulum) PMID:17179145; IEA
- PDCD10: enables, IPI with PDCD10 PMID:20489202; IPI with PDCD10 PMID:21561863
- CAT: enables, IDA PMID:10656833
- TFAP4: enables, IPI with TFAP4 PMID:2123466
- PHETA1: enables, IPI with PHETA1 PMID:21233288
- SEPTIN12: enables, IPI with SEPTIN12 PMID:18443421; ISS
- ABCG1: enables, IDA PMID:16702602; IDA PMID:16870176
- FGFR1: enables, IPI with FGFR1 PMID:20133753
- APOA4: enables, IDA PMID:1935934
- DNTTIP1: enables, IDA PMID:11473582
- FZD9: enables, IPI with FZD9 PMID:14688793
- IDH1: enables, IPI with IDH1 PMID:19935646
- GHR: enables, IDA PMID:1549776; IDA PMID:8137822; IDA PMID:8943276
- PDLIM4: enables, IDA PMID:25158098
- NAALADL1 (N-acetylated alpha-linked acidic dipeptidase like 1): enables, IDA PMID:25752612
- COQ9: enables, IDA PMID:25339443

Genes annotated directly: enables, ISS; IEA (40):
- CCDC66 (coiled-coil domain containing 66)
- ODC1 (ornithine decarboxylase 1)
- PTPRO (protein tyrosine phosphatase receptor type O)
- MYOM3 (myomesin 3)
- RBM44 (RNA binding motif protein 44)
- TM4SF19 (transmembrane 4 L six family member 19)
- RAG1 (recombination activating 1)
- GPRASP3 (G protein-coupled receptor associated sorting protein family member 3)
- RABL3 (RAB, member of RAS oncogene family like 3)
- SMCHD1 (structural maintenance of chromosomes flexible hinge domain containing 1)
- ANO1 (anoctamin 1)
- CEBPB (CCAAT enhancer binding protein beta)
- TENM4 (teneurin transmembrane protein 4)
- ZNF318 (zinc finger protein 318)
- CEBPA (CCAAT enhancer binding protein alpha)
- DSG2 (desmoglein 2)
- MAP3K12 (mitogen-activated protein kinase kinase kinase 12)
- ZDHHC3 (zDHHC palmitoyltransferase 3)
- ZBTB7B (zinc finger and BTB domain containing 7B)
- HES1 (hes family bHLH transcription factor 1)
- TYRP1 (tyrosinase related protein 1)
- MYOM1 (myomesin 1)
- NRBP1 (nuclear receptor binding protein 1)
- MAPK4 (mitogen-activated protein kinase 4)
- PLN (phospholamban)
- AXIN1 (axin 1)
- IZUMO3 (IZUMO family member 3)
- NR6A1 (nuclear receptor subfamily 6 group A member 1)
- IZUMO1 (izumo sperm-oocyte fusion 1)
- SYNDIG1 (synapse differentiation inducing 1)
- BOK (BCL2 family apoptosis regulator BOK)
- ENDOG (endonuclease G)
- TPM2 (tropomyosin 2)
- GUCY2D (guanylate cyclase 2D, retinal)
- TXNRD2 (thioredoxin reductase 2)
- EIF2AK1 (eukaryotic translation initiation factor 2 alpha kinase 1)
- TYR (tyrosinase)
- MFSD1 (major facilitator superfamily domain containing 1)
- LDB1 (LIM domain binding 1)
- HSPB6 (heat shock protein family B (small) member 6)

Genes annotated directly: enables, IEA (62):
TPCN1, PCYT1A, MYOD1, SYT10, TBX15, DNPH1, VWA1, MSI1, NOS2, NECTIN1, TSSK4, BHLHE41, CER1, JAM3, STOM, TMEM132A, ERP29, SLC30A8, SCLY, JDP2, CIDEA, HEYL, GOPC, FIBIN, AMELX,
GRPEL2, WWTR1, NR2C1, GRPEL1, GPD1L, ANO6, HAND1, NECTIN3, MAG, PRPH2, NKX2-5, ITPR1, TREX1, CADM3, TMIGD1, TWIST1, HAND2, ROM1, RUVBL2, THRSP, LRP4, CSF1R, HESX1, DIAPH3, MSTN,
DGAT2, GPD1, PDXP, SLC3A2, ACADL, ATF2, PTGS2, GID8, MIXL1, IL17A, SLC51A, RRM2

Genes annotated directly: enables, ISS (30):
- PRPS1L1 (phosphoribosyl pyrophosphate synthetase 1 like 1)
- NTRK2 (neurotrophic receptor tyrosine kinase 2)
- TPM4 (tropomyosin 4)
- NR4A3 (nuclear receptor subfamily 4 group A member 3)
- MGAT4A (alpha-1,3-mannosyl-glycoprotein 4-beta-N-acetylglucosaminyltransferase A)
- TENM1 (teneurin transmembrane protein 1)
- MAP3K21 (mitogen-activated protein kinase kinase kinase 21)
- PRPS2 (phosphoribosyl pyrophosphate synthetase 2)
- PAFAH1B2 (platelet activating factor acetylhydrolase 1b catalytic subunit 2)
- SYNE1 (spectrin repeat containing nuclear envelope protein 1)
- SOHLH2 (spermatogenesis and oogenesis specific basic helix-loop-helix 2)
- MTCL1 (microtubule crosslinking factor 1)
- MKLN1 (muskelin 1)
- ACOX2 (acyl-CoA oxidase 2)
- APOA1 (apolipoprotein A1)
- EXD1 (exonuclease 3'-5' domain containing 1)
- SOHLH1 (spermatogenesis and oogenesis specific basic helix-loop-helix 1)
- TENM3 (teneurin transmembrane protein 3)
- TPM1 (tropomyosin 1)
- AHR (aryl hydrocarbon receptor)
- CEACAM1 (CEA cell adhesion molecule 1)
- TAP1 (transporter 1, ATP binding cassette subfamily B member)
- GNPTG (N-acetylglucosamine-1-phosphate transferase subunit gamma)
- PRDM9 (PR/SET domain 9)
- TLR9 (toll like receptor 9)
- GLDC (glycine decarboxylase)
- TESC (tescalcin)
- ADCY8 (adenylate cyclase 8)
- NRF1 (nuclear respiratory factor 1)
- TENM2 (teneurin transmembrane protein 2)

Shown not to apply (9):
- CD300H (CD300H molecule (gene/pseudogene)): enables, IDA PMID:26221034
- EXT2 (exostosin glycosyltransferase 2): enables, IDA PMID:12907669
- GALM (galactose mutarotase): enables, IDA PMID:12753898
- MECOM : enables, IDA PMID:15897867
- MLXIPL (MLX interacting protein like): enables, IDA PMID:11230181
- MSH3 (mutS homolog 3): enables, IDA PMID:8942985
- MSH6 (mutS homolog 6): enables, IPI with MSH6 PMID:8942985
- MYO9B (myosin IXB): enables, IDA PMID:11901422
- NUDT16L1 (nudix hydrolase 16 like 1): enables, IDA PMID:18820299
